Prokineticin receptor 2 (PKR2)
Therapeutic Target Database, literature-reported target

Gene: PROKR2
Synonyms: PKR2; PK-R2; GPRg2; GPR73b; GPR73L1; G-protein coupled receptor I5E; G-protein coupled receptor 73-like 1
Function: Receptor for prokineticin 2. Exclusively coupled to the G(q) subclass of heteromeric G proteins. Activation leads to mobilization of calcium, stimulation of phosphoinositide turnover and activation of p44/p42 mitogen-activated protein kinase.

Drugs by highest clinical status
Investigative: PKR-A (antagonist); triazine compound PC10 (antagonist)
